Disease: scleritis
Species: Mus musculus
Database: Alliance of Genome Resources disease annotations
Description: Refers to any inflammation of the sclera including episcleritis, a benign condition affecting only the episclera, which is generally short-lived and easily treated. Classic scleritis, on the other hand, affects deeper tissue and is characterized by higher rates of visual acuity loss and even mortality, particularly in necrotizing form. Its characteristic symptom is severe and general head pain. Scleritis has also been associated with systemic collagen disease. Etiology is unknown but is thought to involve a local immune response. Treatment is difficult and includes administration of anti-inflammatory and immunosuppressive agents such as corticosteroids. Inflammation of the sclera may also be secondary to inflammation of adjacent tissues, such as the conjunctiva.
Identifier: DOID:13452
Synonyms: episcleritis; necrotizing scleritis
Parent terms: is a scleral disease
Evidence codes: IEA electronic annotation

Associated genes (1):
- Tnf (tumor necrosis factor): implicated via orthology, IEA based on TNF (Hsa)
